Organism: Bos taurus
Source: Gene Ontology annotations
Aspect: biological process
Evidence codes: IEA electronic annotation

Genes annotated directly (1):
- VANGL2 (VANGL planar cell polarity protein 2): involved in, IEA

GO term: cell migration involved in kidney development
The orderly movement of a cell from one site to another that will contribute to the progression of the kidney over time, from its formation to the mature organ.
Identifier: GO:0035787
Parent terms: is a cell migration; part of kidney development
